# rad23a

Organism: Homo sapiens
Source: Harmonizome dataset GeneRIF Biological Term Annotations
Set type: biological term
Association: gene-biological term associations from literature-supported statements describing functions of genes
Measurement: association by literature curation

RAD23 homolog A (S. cerevisiae). The protein encoded by this gene is one of two human homologs of Saccharomyces cerevisiae Rad23, a protein involved in nucleotide excision repair. Proteins in this family have a modular domain structure consisting of an ubiquitin-like domain (UbL), ubiquitin-associated domain 1 (UbA1), XPC-binding domain and UbA2. The protein encoded by this gene plays an important role in nucleotide excision repair and also in delivery of polyubiquitinated proteins to the proteasome. Alternative splicing results in multiple transcript variants encoding multiple isoforms. [provided by RefSeq, Jun 2012] (NCBI Entrez Gene Database, 5886)

Genes (2):
RAD23A, TRAF2
